Organism: Mus musculus
Source: miEAA, GO Annotations indirect mature

microRNAs (4):
mmu-miR-30e-5p, mmu-miR-143-5p, mmu-miR-26a-5p, mmu-miR-425-5p

microRNA set: axis specification (GO:0009798)
